# peroneal nerve paralysis

Organism: Homo sapiens
Source: Harmonizome dataset DISEASES Text-mining Gene-Disease Association Evidence Scores
Set type: disease
Association: gene-disease associations from automated text-mining of biomedical literature
Measurement: association by text-mining

Genes (10):
- SSX2B (SSX family member 2B)
- KLHL27 (kelch like family member 27)
- SS18 (SS18 subunit of BAF chromatin remodeling complex)
- CPN1 (carboxypeptidase N subunit 1)
- COL2A1 (collagen type II alpha 1 chain)
- LRP5 (LDL receptor related protein 5)
- PMP22 (peripheral myelin protein 22)
- F8 (coagulation factor VIII)
- TNF (tumor necrosis factor)
- CALCA (calcitonin related polypeptide alpha)
